Organism: Homo sapiens
Source: Enrichr library NCI-Nature 2016
Set type: genes taking part in a curated pathway
Resource: https://www.ndexbio.org/index.html#/networkset/7bc65b82-2a2f-11ed-ac45-0ac135e8bacf

Genes (29):
- FASLG (Fas ligand)
- NFATC3 (nuclear factor of activated T cells 3)
- PTGS2 (prostaglandin-endoperoxide synthase 2)
- IFNG (interferon gamma)
- FOS (Fos proto-oncogene, AP-1 transcription factor subunit)
- IL2 (interleukin 2)
- NFATC1 (nuclear factor of activated T cells 1)
- BATF3 (basic leucine zipper ATF-like transcription factor 3)
- PPP3CA (protein phosphatase 3 catalytic subunit alpha)
- IL4 (interleukin 4)
- RCAN1 (regulator of calcineurin 1)
- JUNB (JunB proto-oncogene, AP-1 transcription factor subunit)
- NFATC2 (nuclear factor of activated T cells 2)
- CD40LG (CD40 ligand)
- POU2F1 (POU class 2 homeobox 1)
- CABIN1 (calcineurin binding protein 1)
- JUN (Jun proto-oncogene, AP-1 transcription factor subunit)
- FOSL1 (FOS like 1, AP-1 transcription factor subunit)
- CHP1 (calcineurin like EF-hand protein 1)
- CALM1 (calmodulin 1)
- PPP3CB (protein phosphatase 3 catalytic subunit beta)
- FKBP1A (FKBP prolyl isomerase 1A)
- RCAN2 (regulator of calcineurin 2)
- IL3 (interleukin 3)
- PPP3R1 (protein phosphatase 3 regulatory subunit B, alpha)
- PRKACA (protein kinase cAMP-activated catalytic subunit alpha)
- IL2RA (interleukin 2 receptor subunit alpha)
- CSF2 (colony stimulating factor 2)
- AKAP5 (A-kinase anchoring protein 5)

Set: Calcium signaling in the CD4+ TCR pathway Homo sapiens 5294f70b-618f-11e5-8ac5-06603eb7f303
